Organism: Caenorhabditis elegans
Source: WormEnrichr library RNAi Phenotypes WormBase 2018
Set type: genes associated with a phenotype

Genes (40):
- aos-1 (SUMO-activating enzyme subunit aos-1)
- aspm-1 (Calponin-homology (CH) domain-containing protein)
- attf-2 (AT hook Transcription Factor family)
- cin-4 (DNA topoisomerase-like protein cin-4)
- cyb-1 (G2/mitotic-specific cyclin-B1)
- cyb-2.1 (G2/mitotic-specific cyclin-B)
- cyb-2.2 (Cyclin N-terminal domain-containing protein)
- cye-1 (G1/S-specific cyclin-E)
- eif-4A3 (RNA helicase)
- F33D11.10 (RNA helicase)
- ify-1 (Securin-like protein)
- K08E5.1 (uncharacterized protein)
- klp-15 (Kinesin motor domain-containing protein)
- klp-16 (Kinesin motor domain-containing protein)
- knl-3 (Kinetochore NuLl)
- lin-5 (Spindle apparatus protein lin-5)
- mei-1 (Meiotic spindle formation protein mei-1)
- mel-28 (Protein mel-28)
- memi-1 (MEiosis-to-MItosis transition associated)
- memi-2 (MEiosis-to-MItosis transition associated)
- memi-3 (MEiosis-to-MItosis transition associated)
- mesp-1 (MEiotic SPindle)
- mix-1 (Mitotic chromosome and X-chromosome-associated protein mix-1)
- ndc-80 (Kinetochore protein ndc-80)
- npl-4.1 (Nuclear protein localization protein 4 homolog 1)
- npl-4.2 (Nuclear protein localization protein 4 homolog 2)
- nud-1 (Nuclear migration protein nudC)
- puf-11 (PUM-HD domain-containing protein)
- puf-3 (PUM-HD domain-containing protein)
- ran-1 (GTP-binding nuclear protein ran-1)
- ran-3 (Regulator of chromosome condensation)
- rga-3 (Rho-GAP domain-containing protein)
- rga-4 (Rho-GAP domain-containing protein)
- rpa-1 (putative replication factor A 73 kDa subunit)
- sart-3 (Spliceosome associated factor 3, U4/U6 recycling protein)
- sds-22 (Protein phosphatase 1 regulatory subunit SDS22 homolog)
- syf-1 (Pre-mRNA-splicing factor SYF1)
- top-2 (DNA topoisomerase 2 top-2)
- wdr-20 (WD repeat-containing protein 20 homolog;WD_REPEATS_REGION domain-containing protein)
- zyg-11 (Early embryogenesis protein zyg-11)

Gene list: pronuclear size defective early emb WBPhenotype:0001156
